hsa-miR-4497
Homo sapiens, Harmonizome dataset TargetScan Predicted Nonconserved microRNA Targets

Link: http://www.targetscan.org/cgi-bin/targetscan/vert_70/targetscan.cgi?mirg=hsa-miR-4497
Set type: microRNA
Association: target gene-microRNA associations predicted using nonconserved miRNA seed sequences
Measurement: association by computational motif search

Genes (102):
PHF14, GGT6, NRBF2, ADH6, MRM2, UBASH3A, TMEM88, PCSK6, MAF, CIDEC, ILRUN, H2AC6, NRN1, ZNF837, CDK5R2, KCNA3, BRD8, MPV17, FLT4, MAP3K15, EARS2, SELPLG, ELF3, SPAG11B, MED12L,
TBC1D28, LETM1, RNF40, FAXDC2, TPRN, EXOC7, ZFYVE19, MED13L, NEIL2, SCAMP4, PDE4A, ADAMTS15, AMZ1, ATG9B, CENPO, RABEP2, TRERF1, ARFRP1, SPEF2, TGFB1I1, ADAMTS14, MYH15, CAV3, LINC03040, DCTD,
TNIP1, SV2B, VASN, CASK, DGKZ, DNASE1L1, C2CD4C, FRAT2, RAI1, ZNF827, PEA15, PAGR1, MCC, CNPY1, TRMT61A, INSC, FGB, ELFN2, NKX3-2, PIK3R2, APPBP2, AAK1, ZNF710, LRRC7, ANXA13,
DBNDD1, CCDC106, AK2, ITIH5, SAYSD1, KCTD15, POLE3, IKZF4, NRP2, LRRTM4, NPY1R, N4BP1, ABHD17C, PHF1, CYS1, STK38, TYSND1, CD99L2, TMEM253, OXCT1, STAU2, ICOSLG, SNX29, IRS2, UNC13A,
TIMM10, CLEC9A
